Organism: Homo sapiens
Source: HGNC gene groups

Members (2):
- SHMT1
- SHMT2

Gene group: Serine hydroxymethyltransferase family (SHMT)
References: PMID:8505317.
Identifier: HGNC group 2142
